# midbody abscission (GO:0061952)

Organism: Homo sapiens
Source: miEAA, GO Annotations indirect mature

microRNAs (270):
hsa-miR-411-5p, hsa-miR-4775, hsa-miR-4693-3p, hsa-miR-1-3p, hsa-miR-4697-3p, hsa-miR-3122, hsa-miR-1229-3p, hsa-miR-6511b-3p, hsa-miR-3606-5p, hsa-miR-5681a, hsa-miR-6511a-3p, hsa-miR-16-1-3p, hsa-miR-149-3p, hsa-miR-6884-5p, hsa-miR-514a-3p, hsa-miR-3926, hsa-miR-4758-3p, hsa-miR-7111-3p, hsa-miR-876-5p, hsa-miR-593-3p, hsa-miR-3658, hsa-miR-5586-3p, hsa-miR-31-3p, hsa-miR-1244, hsa-miR-6134,
hsa-miR-6507-5p, hsa-miR-1228-5p, hsa-miR-100-5p, hsa-miR-6838-5p, hsa-miR-181d-5p, hsa-miR-148a-3p, hsa-miR-548aj-3p, hsa-miR-3912-5p, hsa-miR-6780a-5p, hsa-miR-4519, hsa-miR-526b-5p, hsa-miR-1323, hsa-miR-3622a-3p, hsa-miR-555, hsa-miR-199b-3p, hsa-miR-497-5p, hsa-miR-6881-3p, hsa-miR-548x-3p, hsa-miR-152-3p, hsa-miR-339-5p, hsa-miR-4476, hsa-miR-6785-5p, hsa-miR-130b-3p, hsa-miR-6789-5p, hsa-miR-377-5p,
hsa-miR-301b-3p, hsa-miR-373-5p, hsa-miR-133a-3p, hsa-miR-363-3p, hsa-miR-548g-5p, hsa-miR-95-5p, hsa-miR-124-3p, hsa-miR-605-5p, hsa-miR-107, hsa-miR-4698, hsa-miR-7847-3p, hsa-miR-615-3p, hsa-miR-1468-3p, hsa-miR-223-3p, hsa-miR-3689c, hsa-miR-493-5p, hsa-miR-383-3p, hsa-miR-450a-1-3p, hsa-miR-3614-5p, hsa-miR-2909, hsa-miR-181c-5p, hsa-miR-3613-3p, hsa-miR-3662, hsa-miR-4659a-3p, hsa-miR-30c-1-3p,
hsa-miR-1260b, hsa-miR-3666, hsa-miR-128-3p, hsa-miR-6502-3p, hsa-miR-3065-3p, hsa-miR-6799-5p, hsa-miR-181a-5p, hsa-miR-4303, hsa-miR-6780a-3p, hsa-miR-6883-5p, hsa-miR-877-3p, hsa-miR-195-5p, hsa-miR-133b, hsa-miR-1225-3p, hsa-miR-424-5p, hsa-miR-548aj-5p, hsa-miR-4645-3p, hsa-miR-6779-5p, hsa-miR-3678-3p, hsa-miR-485-5p, hsa-miR-2278, hsa-miR-92a-3p, hsa-miR-4797-3p, hsa-miR-514b-3p, hsa-miR-6851-5p,
hsa-miR-940, hsa-miR-1827, hsa-miR-7152-5p, hsa-miR-148b-3p, hsa-miR-6783-5p, hsa-let-7b-5p, hsa-miR-25-3p, hsa-miR-8064, hsa-miR-6876-5p, hsa-miR-340-5p, hsa-miR-30c-2-3p, hsa-miR-454-3p, hsa-miR-760, hsa-miR-548x-5p, hsa-miR-301a-3p, hsa-miR-6516-5p, hsa-miR-505-5p, hsa-miR-532-3p, hsa-miR-6895-3p, hsa-miR-541-3p, hsa-miR-548ae-3p, hsa-miR-7850-5p, hsa-miR-125b-5p, hsa-miR-6760-3p, hsa-miR-6849-3p,
hsa-miR-6509-3p, hsa-miR-15b-5p, hsa-miR-6500-3p, hsa-miR-216a-3p, hsa-miR-3182, hsa-miR-484, hsa-miR-199a-3p, hsa-miR-1256, hsa-miR-3189-5p, hsa-miR-192-5p, hsa-miR-3622b-3p, hsa-miR-6733-3p, hsa-miR-3681-3p, hsa-miR-6740-3p, hsa-miR-2467-3p, hsa-miR-6748-3p, hsa-miR-3129-5p, hsa-miR-548am-3p, hsa-miR-548f-5p, hsa-miR-4684-5p, hsa-miR-7106-5p, hsa-miR-5699-3p, hsa-miR-181a-2-3p, hsa-miR-4264, hsa-miR-30b-3p,
hsa-miR-4728-5p, hsa-miR-4421, hsa-miR-23b-3p, hsa-miR-4659b-3p, hsa-miR-548aq-3p, hsa-miR-1260a, hsa-miR-544b, hsa-miR-3689b-3p, hsa-miR-6730-5p, hsa-miR-7-5p, hsa-miR-3929, hsa-miR-367-3p, hsa-miR-591, hsa-miR-34b-3p, hsa-miR-1290, hsa-miR-548aw, hsa-miR-92b-3p, hsa-miR-4795-3p, hsa-miR-1273h-5p, hsa-miR-548m, hsa-miR-4474-5p, hsa-miR-4703-5p, hsa-miR-32-3p, hsa-miR-4452, hsa-miR-16-5p,
hsa-miR-6077, hsa-miR-4714-3p, hsa-miR-888-5p, hsa-miR-181b-5p, hsa-miR-3689d, hsa-miR-6751-3p, hsa-miR-766-5p, hsa-miR-1199-5p, hsa-miR-126-5p, hsa-miR-215-5p, hsa-miR-183-3p, hsa-miR-936, hsa-miR-141-5p, hsa-miR-935, hsa-miR-7162-3p, hsa-miR-5587-5p, hsa-miR-5094, hsa-miR-6893-5p, hsa-miR-3942-5p, hsa-miR-4295, hsa-miR-4262, hsa-miR-8065, hsa-miR-548ah-3p, hsa-miR-222-5p, hsa-miR-1233-3p,
hsa-miR-3913-5p, hsa-miR-3190-5p, hsa-miR-488-3p, hsa-miR-6880-5p, hsa-miR-4668-3p, hsa-miR-6086, hsa-miR-4310, hsa-miR-130a-3p, hsa-miR-4649-3p, hsa-miR-887-5p, hsa-miR-5699-5p, hsa-miR-155-5p, hsa-miR-432-5p, hsa-miR-6513-5p, hsa-miR-3646, hsa-miR-654-5p, hsa-miR-6732-3p, hsa-miR-10b-5p, hsa-miR-6499-3p, hsa-miR-19a-3p, hsa-miR-32-5p, hsa-miR-3689a-3p, hsa-miR-4433a-3p, hsa-miR-665, hsa-miR-7854-3p,
hsa-miR-616-5p, hsa-miR-500b-3p, hsa-miR-6792-5p, hsa-miR-6793-3p, hsa-miR-4278, hsa-miR-6824-5p, hsa-miR-27a-3p, hsa-miR-4468, hsa-miR-7160-5p, hsa-miR-548o-3p, hsa-miR-1247-3p, hsa-miR-103a-3p, hsa-miR-548j-3p, hsa-miR-186-5p, hsa-miR-6818-3p, hsa-miR-455-3p, hsa-miR-23a-3p, hsa-miR-7977, hsa-miR-7157-5p, hsa-miR-129-5p, hsa-miR-1292-3p, hsa-miR-26b-5p, hsa-miR-15a-5p, hsa-miR-3617-3p, hsa-miR-1224-3p,
hsa-miR-500a-3p, hsa-miR-5186, hsa-miR-34c-3p, hsa-miR-9-5p, hsa-miR-6765-3p, hsa-miR-19b-3p, hsa-miR-3167, hsa-miR-4768-3p, hsa-miR-6808-5p, hsa-miR-4722-5p, hsa-miR-6788-5p, hsa-miR-5582-3p, hsa-miR-548s, hsa-miR-4756-3p, hsa-miR-4778-3p, hsa-miR-324-3p, hsa-miR-3924, hsa-miR-10a-5p, hsa-miR-371b-5p, hsa-miR-4478
